Organism: Macaca mulatta
Source: Gene Ontology annotations
Aspect: molecular function
Evidence codes: IEA electronic annotation

Genes annotated directly (1):
- RAD51AP1 (RAD51 associated protein 1): enables, IEA

Further genes annotated to more specific terms (3):
POT1, WRN, BLM

GO term: D-loop DNA binding
Binding to a DNA D-loop. A D-loop is a three-stranded DNA structure formed by the invasion of a single DNA strand that base pairs with one strand of duplex DNA, while the rest of the double-stranded DNA does not unwind.
Identifier: GO:0062037
Synonyms: DNA displacement loop binding
Parent terms: is a DNA secondary structure binding
Child terms with annotated genes: telomeric D-loop binding (3)
